Gene list: TOM70
Organism: Saccharomyces cerevisiae
Source: YeastEnrichr library PPI Hubs BioGRID 2018
Set type: interaction partners of the named gene

Genes (57):
- ALO1 (D-arabinono-1,4-lactone oxidase)
- ANT1 (Ant1p)
- ATG31 (Atg31p)
- BFR1 (Bfr1p)
- CMK1 (calmodulin-dependent protein kinase CMK1)
- COX4 (cytochrome c oxidase subunit IV)
- DHH1 (DExD/H-box ATP-dependent RNA helicase DHH1)
- FUI1 (uridine permease)
- GUT2 (glycerol-3-phosphate dehydrogenase)
- HFD1 (hexadecenal dehydrogenase)
- HMT1 (protein-arginine omega-N methyltransferase HMT1)
- HSP104 (chaperone ATPase HSP104)
- HSP82 (Hsp90 family chaperone HSP82)
- HSP90AA1
- HSPA4
- HXT15 (hexose transporter HXT15)
- IKS1 (protein kinase IKS1)
- ISR1 (putative protein kinase ISR1)
- LAM6 (Lam6p)
- MAL31 (maltose permease)
- MCR1 (cytochrome-b5 reductase)
- MFB1 (Mfb1p)
- MIA40 (Mia40p)
- MIC60 (Mic60p)
- MIM1 (Mim1p)
- MMS22 (Mms22p)
- OAC1 (Oac1p)
- OM14 (Om14p)
- OM45 (Om45p)
- PET111 (Pet111p)
- POR1 (porin POR1)
- PSD1 (phosphatidylserine decarboxylase 1)
- PSK2 (serine/threonine protein kinase PSK2)
- PUF3 (mRNA-binding protein PUF3)
- RPC82 (DNA-directed RNA polymerase III subunit C82)
- RPN11 (proteasome regulatory particle lid subunit RPN11)
- SAM50 (SAM complex subunit SAM50)
- SBP1 (Sbp1p)
- SIS1 (type II HSP40 co-chaperone SIS1)
- SKP1 (SCF ubiquitin ligase subunit SKP1)
- SLG1 (Slg1p)
- SSA1 (Hsp70 family ATPase SSA1)
- SSC1 (Hsp70 family ATPase SSC1)
- STI1 (Hsp90 cochaperone STI1)
- SYS1 (Sys1p)
- TIM10 (protein transporter TIM10)
- TIM23 (protein transporter TIM23)
- TIM50 (protein translocase subunit TIM50)
- TOK1 (Tok1p)
- TOM20 (TOM complex receptor protein TOM20)
- TOM22 (Tom22p)
- TOM40 (TOM complex pore protein TOM40)
- TOM70 (protein channel TOM70)
- TOM71 (protein channel TOM71)
- TPK1 (cAMP-dependent protein kinase catalytic subunit TPK1)
- UGO1 (mitofusin complex protein UGO1)
- YDJ1 (type I HSP40 co-chaperone YDJ1)
